Organism: Homo sapiens
Source: Harmonizome dataset GeneRIF Biological Term Annotations
Set type: biological term
Association: gene-biological term associations from literature-supported statements describing functions of genes
Measurement: association by literature curation

Genes (125):
ADIPOQ, ADIPOR1, ADRB3, AKR1C1, AMH, ANGPTL2, AOC3, APOE, APOM, AR, AZGP1, BCHE, BGLAP, C5AR1, C5AR2, CCL3, CD14, CD36, CES1, CNR1, COPA, CPT1A, CRP, CRTC3, CXCL8,
CYB5A, CYP11B2, CYP17A1, DIO2, DRD2, DUSP1, EDN1, ENPP1, FAAH, FABP4, FAS, FBP1, FGF21, FNDC5, FST, FTO, GAS6, GDF15, GGT1, GHR, GHRL, GHSR, GNB3, HBA1, HSD11B1,
HSD11B2, HSD17B1, HSPA1A, IGF1, IGFBP1, IL12B, IL6, INS, INSIG2, INSL3, IRS1, ISL1, ITLN1, KCTD15, LEP, LEPQTL1, LEPR, LHCGR, LIPC, LMNA, LRRFIP1, LYPLAL1, MAP2K4, MAP3K5, MAPK14,
MAPK8, MC3R, MC4R, MMP9, MSRA, MTHFR, NAMPT, NR0B2, NR3C1, NUCB2, OPRM1, OR7D4, OR7G3, PCSK1, PCSK9, PDE8B, POMC, PON3, PPARA, PPARD, PPARG, PPARGC1A, PREX1, PRKAA2, PRRC2A,
PTPN1, RARRES2, RASSF1, RBP4, RETN, RNF10, SCD, SEC16B, SERPINE1, SERPINF1, SFRP1, SH2B1, SIM1, TAS2R38, TCF7L2, TFAP2B, TNF, TNFRSF1B, TNFSF10, TNFSF12, TNFSF13, TNMD, VDR, WDTC1, WNT10B

Gene list: adiposity
An eating-related disorder in which excess body fat has accumulated to such an extent that health may be negatively affected. It is commonly defined as a body mass index (weight divided by height squared) of 30 kg/m2 or higher.. A status with BODY WEIGHT that is grossly above the acceptable or desirable weight, usually due to accumulation of excess FATS in the body. The standards may vary with age, sex, genetic or cultural background. In the BODY MASS INDEX, a BMI greater than 30.0 kg/m2 is considered obese, and a BMI greater than 40.0 kg/m2 is considered morbidly obese (MORBID OBESITY). (Experimental Factor Ontology, EFO_0001073)
